# PKNOX1 (PBX/knotted 1 homeobox 1)

Organism: Homo sapiens
Source: ChEA3 tissue library, circulatory
Content: genes co-expressed with the factor in samples of this tissue

Co-expressed genes (300):
RSPH3, BRI3BP, CASP8, FAM177A1, FBXO33, CDC37L1, TMEM38B, TIMM10B, PAK1, TSPAN10, PDE4C, COX20, RP11-153I24.5, AS3MT, MAP3K13, THAP6, CCDC91, ZNF829, TSLIG1, SLC9A4, DUSP28, PLEKHD1, TCF23, TNFRSF9, CFAP74,
SPIRE2, PIGH, SLC51A, BCAS4, KIF6, METTL6, SPAG16, RHD, PIGB, GABPB2, PLEKHA2, DRC9, SPIB, GNG4, WDR31, HERC2P5, ZNG1B, HCAR1, HERC2P8, RUNX1, COQ10B, PRXL2C, PRSS27, RP11-586D19.1, SGTB,
CD44, EIF5A2, CERKL, MTX3, ACSL6, SVOP, TTPAL, KLHL27, TMEM213, A1BG, CEP83, TRMT10B, SYCP3, FBXO48, GREB1, SFT2D1, JARID2, GSAP, TMEM145, ZNF556, EEF1AKMT2, ZNF432, HAMP, HDIP1, PIGX,
TMEM266, PYROXD1, MLANA, MRPS17P1, KREMEN1, AMD1, ISCA1, FAAP24, RYR3, FAM227A, NQO2, CD226, ZNF844, PCBD2, LILRA2, CYP4V2, RHEX, RABGEF1, CLUHP3, TMEM191C, BBIP1, MR1, INAVA, FBXO27, ABAT,
ZNG1E, GNRHR2, RNASEH2B, EML4, CTC-281F24.3, C9orf85, FRRS1L, BNIP3P28, DZANK1, WDR17, LAX1, GNPDA2, KCTD9, PTPN2, MCF2L2, DENND2C, GRTP1, FRMPD1, TRPM8, LLPH, SEC14L5, FCAR, CNOT4, SPN, SRGAP3,
DENND1B, KIN, PTGES3L, LETM2, CTD-2062F14.2, OMA1, SH2D3A, PCDHGA10, SPATA1, MYCBPAP, CHGB, LINS1, C3orf62, SRGAP1, CATSPER2P1, C5AR2, ZNF396, CH17-472G23.2, DNAL1, PHYHD1, ZC3H12D, FPR1, SGMS1, DEPDC4, RP11-111M22.2,
C16orf54, ZNG1F, SNRNP27, MAPDA, TMC4, SLCO3A1, SAG, ANKH, UBXN2B, IL21R, NBPF19, DNAAF1, SLC13A5, PRAM1, CFAP97D1, LAIR1, PPIL3, PARP8, RP11-551L14.4, RP11-43F13.1, CHST6, DISP2, YWHAQP5, SYT5, DNAH3,
FAM133B, RAB42, GPR63, PWWP2A, FAM153CP, FER1L5, RP11-515E23.1, DNAJC24, SLC14A2, RIOK1, KCNA7, ZNF793, LNPK, CDH7, BCLAF3, IDO2, RP11-346I3.2, DCDC1, GIPR, KHDC1, CCDC40, SCIMP, SLC41A2, PKD2L2, NEK5,
SLC24A4, PTGR2, TMEM67, TCP11L1, FOXL2NB, IQANK1, UBXN2A, TRNT1, TPMT, AP4S1, RCAN3, SAR1B, GFI1B, NANOG, MIR9-1HG, AP1S3, PHTF2, SRARP, CYP4F8, CSGALNACT2, ZNF320, GRIK2, TARS3, SMIM31, RP11-229P13.2,
SOD2, TRIM73, GTF2H2, BCL2L15, CTRC, RAMAC, ARID5B, EMC3-AS1, ARL11, BDH1, ZNF571, LPAR3, RNF125, C2orf69, CMB9-22P13.1, ZFP82, ABHD3, PACRGL, MCOLN2, PHLPP2, PRDM7, ZNF716, ZNF383, NUBPL, ASAH1,
CGAS, PSMD12, TUBGCP4, OR7D2, SIGLEC15, C2, SLC35D1, CACNA1A, FAS, SIRT1, KDM1B, FDX1, PRDM1, NFKBIZ, PGBD4, AKR7L, GRAMD4P3, RLIG1, ABHD13, MALT1, NECTIN4-AS1, VAV1, SPPL2A, AC093642.5, ATF1,
PLCXD1, AGMAT, TNFSF14, KIF3A, DAND5, KLHL33, TMEM116, EFCAB10, SPRYD4, RASSF6, PTGS2, RADX, HAP1, DMAC2L, ZNF101, RBM22P2, OPRD1, SPRED1, DUSP10, ZCCHC8, IL12RB1, CLEC2D, FAM161B, KIAA0513, NPFFR1
